# Cystic Fibrosis

Organism: Homo sapiens
Source: Enrichr library DisGeNET
Set type: genes associated with a disease
Resource: https://www.disgenet.org

Genes (593):
SEPTIN3, A2M, AAVS1, ABCA4, ABCB1, ABCB4, ABCB6, ABCC1, ABCC5, ABCG2, ABO, ACE, ACF, ACO2, ACP3, ACTB, ADGRE1, ADIPOR2, ADRB2, AFP, AGER, AGTR2, AHSA1, AHSA2P, AIF1,
AIMP2, AKR1B10, ALB, ALOX15, AMFR, AMN, ANO1, ANO7L1, ANXA1, ANXA5, APOE, APRT, AREG, ARRB2, ARSB, ASAP1, ASAP2, ASIC5, ATF7IP, ATP12A, ATP2A2, ATP5F1E, ATP8B1, ATXN3, BCL2,
BECN1, BEST1, BPI, BPIFA1, BPIFB1, BPTF, BRCA1, CA2, CALM1, CALM2, CALM3, CALU, CAMP, CAPN10, CASP1, CASP3, CAST, CAV1, CAV2, CCL17, CCL21, CCL3, CCL5, CCR5, CD14,
CD1D, CD226, CD40LG, CD59, CDKN1A, CDKN2A, CEACAM3, CEACAM6, CEL, CELA1, CELA3B, CETN1, CFI, CFTR, CHEK2, CHI3L1, CHIT1, CHRM3, CLCA1, CLCA4, CLCN1, CLCN2, CLCN3, CLCN7, COL1A2,
COMMD1, COPD, CPOX, CREBBP, CRK, CRP, CSF1R, CSF2, CSK, CTRC, CTSB, CTSG, CTSS, CXCL2, CXCL6, CXCL8, CXCR1, CXCR2, CYCSP51, CYP1A2, CYP2B6, CYP2C19, CYP3A4, DCTN4, DDIT3,
DECR1, DEFB1, DEFB4A, DEFB4B, DMD, DNASE1, DNER, DNMT3B, EBP, EDN3, EDNRA, EDNRB, EFNA5, EGF, EGFR, EHF, EIF2AK3, EJM2, ELANE, ELP2, ENTPD1, EPHA3, EPHB2, EPO, ERN2,
ESR1, EZR, F2RL1, F5, F8, FCGR2A, FCGR3A, FCGR3B, FEV, FGF7, FGFR2, FLNA, FLNC, FLT1, FN1, FNTA, FOS, FOSB, FOXJ1, FRA7G, FSD1, FSD1L, FST, FURIN, FUT2BP,
FUT3, FUT4, FXN, FXYD5, FZD4, GABPA, GBA1, GC, GCLC, GDE1, GJB2, GLB1, GNAO1, GNE, GOPC, GOT2, GPBAR1, GPR151, GPR166P, GPRC6A, GRAP2, GRM1, GSTK1, GSTM1, GSTP1,
GSTT1, GUCY2C, GYPA, GYPB, GYPE, H19, H2AX, H4C1, H4C11, H4C12, H4C13, H4C14, H4C15, H4C16, H4C2, H4C3, H4C4, H4C5, H4C6, H4C8, H4C9, HBA1, HBA2, HBB, HCAR3,
HDAC6, HDAC9, HEXA, HFE, HGF, HIF1A, HLA-C, HLA-DQA1, HLA-DQA2, HLA-DQB1, HLA-DQB2, HLA-G, HLA-H, HMGB1, HMOX1, HPGDS, HSD17B6, HSP90AA1, HSPA4, HSPA8, HSPA9, HSPD1, HSPG2, HTC2, HTR2A,
ICAM1, IFNA1, IFNA13, IFNB1, IFNG, IFNGR1, IFRD1, IGF1, IGFBP3, IGHM, IL10, IL17A, IL17F, IL18, IL1A, IL1B, IL1RN, IL2, IL23A, IL31RA, IL4, IL6, INPP5D, INS, INTS1,
IPO13, IRF1, IRF6, ISYNA1, JMJD6, JUN, JUNB, JUND, KCNA3, KCNN4, KCNQ1, KLF2, KNG1, KRT18, KRT19, KRT8, LBP, LCN1, LCT, LEP, LGALS14, LGR6, LIPE, LMNA, LPAR3,
LPCAT1, LPO, LRPAP1, LRRC26, MAGEA3, MAPK1, MAPK14, MAPK8, MAPK9, MARCKS, MASP2, MBL2, MBL3P, MDK, MDM4, MED18, MEMO1, MET, MIF, MIR125A, MIR126, MIR145, MIR155, MIR17, MIR302A,
MIR31, MIR494, MIR93, MIR99B, MIRLET7E, MMAA, MMP1, MMP2, MMP7, MMP9, MOGS, MOK, MPI, MPO, MRGPRX1, MRGPRX3, MRGPRX4, MRPS30, MSH3, MSRA, MT-ND4, MTG1, MTPAP, MUC1, MUC2,
MUC20, MUC3A, MUC4, MUC5AC, MUC5B, MUC6, MUC7, MYD88, NBN, NFE2L2, NFKB1, NHERF1, NHS, NLRC4, NLRP3, NME1, NOS1, NOS2, NOS3, NPC1, NR1I2, NR3C1, NRG1, NRP1, NT5C2,
NTRK1, OAS1, OCLN, OGA, OPRD1, ORAI1, OXER1, P2RX1, P2RX2, P2RX3, P2RX4, P2RX5, P2RX6, P2RX7, P2RY1, P2RY11, P2RY2, PAEP, PAH, PAOX, PAPOLA, PARP3, PARP9, PDAP1, PDE5A,
PDE7A, PDK1, PECAM1, PEDS1, PEDS1-UBE2V1, PGD, PGF, PGM3, PI3, PIAS1, PIK3CA, PIK3CB, PIK3CD, PIK3CG, PKD1, PLA2G1B, PLA2G2A, PLA2G4A, PLAU, PLB1, PLCB3, PLCD1, PLCZ1, PLF, PLG,
POLD4, POLDIP2, POLE4, PON1, PON2, POTEF, PPARA, PPARG, PPP2R1A, PREP, PRKAA2, PRKCE, PRMT1, PRNP, PROKR2, PRRT2, PRSS1, PRSS8, PRTN3, PTGS2, RAB27A, RAB40B, RACK1, RAD51, RARA,
RBP1, RCAN1, REG1A, REG3A, RHO, RHOA, RN7SL263P, RNF19A, RNF5, RREB1, S100A12, S100A8, S100A9, SACS, SCGB3A2, SCNN1A, SCNN1B, SCNN1G, SCT, SDF4, SDS, SELL, SEMA6A, SERPINA1, SERPINA3,
SERPINE1, SERPINE2, SERPINF2, SETD2, SFTPA1, SFTPA2, SFTPB, SFTPD, SGK1, SGSM3, SI, SLC11A1, SLC12A2, SLC12A9, SLC15A2, SLC1A5, SLC23A2, SLC26A3, SLC26A6, SLC26A9, SLC27A5, SLC39A1, SLC39A6, SLC46A1, SLC4A7,
SLC52A1, SLC6A14, SLC9A3, SLC9A6, SLCO6A1, SLPI, SMAD3, SMOX, SMPD1, SNAP23, SOCS2, SP1, SPACA9, SPG21, SPINK1, SPR, SQSTM1, ST14, STARD13, STAT1, STAT3, STATH, STIP1, STK39, STX1A,
SULT1E1, SUMF2, TAP1, TAP2, TARDBP, TBC1D9, TBX22, TCF7L2, TCFL5, TF, TGFB1, TGM2, THBS1, TIMP1, TLE5, TLR2, TLR4, TLR5, TLR9, TMC6, TNF, TNFRSF11B, TNFRSF1A, TNFSF14, TOM1,
TRB, TRBC1, TRBV16, TRBV20OR9-2, TREM1, TRGV3, TRPC6, TRPV4, TRPV5, TRPV6, TSPO, TTK, TUSC2, TXN, TXNRD1, TYR, UBE2V1, UCHL1, UGT1A1, UQCRC1, USP6, UTS2R, VAMP3, VCP, VDAC1,
VEGFA, VIP, VN1R17P, VTN, WNK1, WNT1, WNT2, XBP1, XBP1P1, YWHAZ, YY1, ZFP36, ZMPSTE24, ZNF253, ZNF436, ZNF569, ZNF629, ZNF763
